# developmental and epileptic encephalopathy 42A

Organism: Danio rerio
Source: Alliance of Genome Resources disease annotations
Evidence codes: IEA electronic annotation

A developmental and epileptic encephalopathy characterized by onset of seizures in the first hours or days of life and global developmental delay with severely impaired intellectual development that has material basis in heterozygous mutation in the CACNA1A gene on chromosome 19p13.

Associated genes (2):
- cacna1aa (calcium voltage-gated channel subunit alpha1 Aa): implicated via orthology, IEA based on CACNA1A (Hsa)
- cacna1ab (calcium voltage-gated channel subunit alpha1 Ab): implicated via orthology, IEA based on CACNA1A (Hsa)

Identifier: DOID:0080454
Synonyms: CACNA1A-related complex neurodevelopmental disorder; DEE42; DEE42A; developmental and epileptic encephalopathy 42; early infantile epileptic encephalopathy 42; early infantile epileptic encephalopathy 42A
Parent terms: is a early infantile epileptic encephalopathy; is a autosomal dominant disease; is a developmental and epileptic encephalopathy
